decreased skeletal muscle fiber number
Mus musculus, Mouse Genome Informatics, Mammalian Phenotype annotations of single-gene genotypes

decreased number of the skeletal muscle fibers, the large multinucleated cells that make up the skeletal muscles

Identifier: MP:0009406
Parent terms: is a abnormal skeletal muscle fiber morphology

Genes whose perturbation gives this phenotype (21):
- Micu1 (mitochondrial calcium uptake 1): Micu1<em#Fink>/Micu1<em#Fink> PMID:27477272
- Mrln (myoregulin): Mrln<tm1.1Nju>/Mrln<tm1.1Nju> PMID:28091529
- Myh4 (myosin, heavy polypeptide 4, skeletal muscle): Myh4<tm1Lnwd>/Myh4<tm1Lnwd> PMID:11171584
- Ryr1 (ryanodine receptor 1, skeletal muscle): Ryr1<tm1Tno>/Ryr1<tm1Tno> PMID:7515481
- Col6a1 (collagen, type VI, alpha 1): Col6a1<tm1Sngi>/Col6a1<tm1Sngi> PMID:28043812
- Dmd (dystrophin, muscular dystrophy): Dmd<mdx>/Dmd<mdx> PMID:20304955
- Neu2 (neuraminidase 2): Neu2<em1Kyp>/Neu2<em1Kyp> PMID:35217678
- Pomgnt1 (protein O-linked mannose beta 1,2-N-acetylglucosaminyltransferase): Pomgnt1<tm1Stk>/Pomgnt1<tm1Stk> PMID:19114101
- Gars1 (glycyl-tRNA synthetase 1): Gars1<C201R>/Gars1<+> PMID:19470612
- Nfatc3 (nuclear factor of activated T cells, cytoplasmic, calcineurin dependent 3): Nfatc3<tm1Glm>/Nfatc3<tm1Glm> PMID:11254352
- Ppp3ca (protein phosphatase 3, catalytic subunit, alpha isoform): Ppp3ca<tm1Jse>/Ppp3ca<tm1Jse> PMID:12773574
- Stac3 (SH3 and cysteine rich domain 3): Stac3<tm1a(KOMP)Wtsi>/Stac3<tm1a(KOMP)Wtsi> PMID:23626854
- Mbnl3 (muscleblind like splicing factor 3): Mbnl3<tm1.1Sws>/Mbnl3<tm1.1Sws> PMID:23660517; Mbnl3<tm1.1Sws>/Y PMID:23660517
- Hottip (Hoxa distal transcript antisense RNA): Hottip<tm1Vlcg>/Hottip<tm1Vlcg> PMID:25909911
- Chd4 (chromodomain helicase DNA binding protein 4): Chd4<em1Flc>/Chd4<em1Flc> PMID:37254794
- Itgb1 (integrin beta 1 (fibronectin receptor beta)): Itgb1<tm2Son>/Itgb1<tm2Son> PMID:12620989
- Zfp106 (zinc finger protein 106): Zfp106<tm1a(KOMP)Wtsi>/Zfp106<tm1a(KOMP)Wtsi> PMID:26604141
- Lama2 (laminin, alpha 2): Lama2<dy>/Lama2<dy> PMID:3440862
- Fkrp (fukutin related protein): Fkrp<tm1Scbr>/Fkrp<tm1Scbr> PMID:19155270
- Des (desmin): Des<tm1Cba>/Des<tm1Cba> PMID:18490514
- Flnc (filamin C, gamma): Flnc<tm1Lmk>/Flnc<tm1Lmk> PMID:16914736
